# regulation of mitotic cell cycle phase transition (GO:1901990)

Organism: Drosophila melanogaster
Source: FlyEnrichr library GO Biological Process 2018
Set type: genes annotated to a Gene Ontology biological process

Genes (24):
rux Mfap1 CycA ex Sap30 fzy ago puc hay rod BubR1 Rae1 Spindly tws Cdc16 Cdk2 REG Dhc64C CycE p115 vih PEK Prp38 Cdc14
